GO term: sulfide oxidation
Species: Bos taurus
Database: Gene Ontology annotations
Description: The chemical reactions and pathways resulting in the conversion of sufide to sulfite or sulfate.
Identifier: GO:0019418
Synonyms: hydrogen sulfide catabolic process; sulphide oxidation
Parent terms: is a sulfur compound metabolic process
Aspect: biological process
Evidence codes: IEA electronic annotation; ISS sequence or structural similarity

Genes annotated directly (2):
- ETHE1 (ETHE1 persulfide dioxygenase): involved in, ISS
- SQOR (sulfide quinone oxidoreductase): involved in, IEA
